# 15459216-TableA2b

Organism: Homo sapiens
Source: Enrichr library GeneSigDB
Set type: gene signatures transcribed from tables of published papers
Resource: https://pubmed.ncbi.nlm.nih.gov/22110038/

Genes (70):
- MAP2K4 (mitogen-activated protein kinase kinase 4)
- NME1-NME2 (NME1-NME2 readthrough)
- ZZEF1 (zinc finger ZZ-type and EF-hand domain containing 1)
- ETS1 (ETS proto-oncogene 1, transcription factor)
- GPS2 (G protein pathway suppressor 2)
- U73169.1
- KDM4B (lysine demethylase 4B)
- IDUA (alpha-L-iduronidase)
- CCNI (cyclin I)
- SLC39A6 (solute carrier family 39 member 6)
- PRPF6 (pre-mRNA processing factor 6)
- FLII (FLII actin remodeling protein)
- GABARAP (GABA type A receptor-associated protein)
- SNORA48 (small nucleolar RNA, H/ACA box 48)
- TP53 (tumor protein p53)
- CALM1 (calmodulin 1)
- FCGBP (Fc gamma binding protein)
- GCGR (glucagon receptor)
- ETV6 (ETS variant transcription factor 6)
- WDR43 (WD repeat domain 43)
- MAPRE3 (microtubule associated protein RP/EB family member 3)
- TNK1 (tyrosine kinase non receptor 1)
- CHD3 (chromodomain helicase DNA binding protein 3)
- ASMTL (acetylserotonin O-methyltransferase like)
- WNT10B (Wnt family member 10B)
- LEMD2 (LEM domain nuclear envelope protein 2)
- MAU2 (MAU2 sister chromatid cohesion factor)
- TULP3 (TUB like protein 3)
- RP5-1092A11.3
- MINK1 (misshapen like kinase 1)
- GEMIN4 (gem nuclear organelle associated protein 4)
- HNRNPDL (heterogeneous nuclear ribonucleoprotein D like)
- ZBTB25 (zinc finger and BTB domain containing 25)
- TBC1D2B (TBC1 domain family member 2B)
- KDM6B (lysine demethylase 6B)
- HDAC2 (histone deacetylase 2)
- RYR1 (ryanodine receptor 1)
- ZNF324 (zinc finger protein 324)
- ST3GAL1 (ST3 beta-galactoside alpha-2,3-sialyltransferase 1)
- FXR2 (FMR1 autosomal homolog 2)
- POLR2A (RNA polymerase II subunit A)
- SENP3 (SUMO specific peptidase 3)
- KCTD11 (potassium channel tetramerization domain containing 11)
- TNPO3 (transportin 3)
- PDE2A (phosphodiesterase 2A)
- PRPF8 (pre-mRNA processing factor 8)
- PLA2G4C (phospholipase A2 group IVC)
- NCAM1 (neural cell adhesion molecule 1)
- RP11-345K9.1
- STAT3 (signal transducer and activator of transcription 3)
- PRDX4 (peroxiredoxin 4)
- FUS (FUS DNA/RNA binding protein)
- IL15 (interleukin 15)
- ABCA1 (ATP binding cassette subfamily A member 1)
- COX6C (cytochrome c oxidase subunit 6C)
- MAGI1 (membrane associated guanylate kinase, WW and PDZ domain containing 1)
- RP11-334A14.2
- AC046176.2
- KAT6A (lysine acetyltransferase 6A)
- RP11-944L7.2
- PLD2 (phospholipase D2)
- EIF4A1P10 (eukaryotic translation initiation factor 4A1 pseudogene 10)
- RAB13 (RAB13, member RAS oncogene family)
- VAMP2 (vesicle associated membrane protein 2)
- USP14 (ubiquitin specific peptidase 14)
- AP000640.1
- GLOD4 (glyoxalase domain containing 4)
- VDAC1P2 (voltage dependent anion channel 1 pseudogene 2)
- ATIC (5-aminoimidazole-4-carboxamide ribonucleotide formyltransferase/IMP cyclohydrolase)
- MAX (MYC associated transcriptional regulator X)

Study: PMID:15459216
